Gene set: Ornithine translocase deficiency syndrome
Species: Homo sapiens
Database: Enrichr library Rare Diseases GeneRIF ARCHS4 Predictions
Set type: genes associated with a disease
Resource: https://www.ncbi.nlm.nih.gov/gene/about-generif

Genes (200):
CLUH, HAO2, KAT2A, NR1I2, FGG, ISOC2, F12, ITIH4, TMEM52, ABCB4, SLC28A1, F2, TMPRSS6, MACROD1, SERPINF2, AGT, ANG, APOC1, LDHD, TDO2, PROS1, DPYS, PKLR, MST1, CYP4A11,
PLA2G12B, PCYT2, REEP6, RUSF1, AFM, CYP2D6, C8A, ACSM2A, REPIN1, AMBP, SLC2A2, CYP4F2, PAH, SAA4, PTPA, ESRRA, EPHX1, STBD1, C3P1, HAO1, HNF4A, ACOX2, GJB1, AADAC, CYP3A4,
UGT2B7, SLC22A7, APOC2, APOA5, CPB2, C4BPA, PPP1R16A, FGL1, SERPINA5, CFB, TMT1A, NR1H4, ACSM2B, HPN, UGT2B15, CYP8B1, F11, SLCO1B1, SHMT1, SNTA1, RP4-608O15.3, PACSIN3, GLYCTK, ZNF768, GPT2,
BAAT, GLYATL1, ACO2, ACOT12, ORM2, PLG, CRAT, PGLYRP2, OGDHL, UGT2B10, ENTPD5, BHMT2, COQ8A, ITIH3, SHISA4, HSD17B6, HPD, HPX, OTC, CFHR5, ASL, APOC3, MBL2, NFE2L1, HRG,
POLRMT, GBP7, PCSK6, TF, SLC25A47, RBP5, PON1, HGFAC, ADH6, BHMT, CERS2, ALDH4A1, DIO1, DVL1, POR, NECAB3, FTCD, MAT1A, CYP2C18, INHBC, ANGPTL3, FGFR4, ADH1A, LRRC20, MTARC2,
UGT1A4, VTN, ITIH1, KIF1C, ALB, HJV, SLC22A1, C8B, CKM, CFHR2, ACSM5, APOH, HPR, SERPINA4, ORM1, MAOB, HP, GYS2, C3, UGT1A9, APOC4-APOC2, GLUD1, F13B, ARG1, PLXNB1,
AGXT, PFKFB1, A1CF, PRODH2, C6, F9, G6PC1, KHK, TCEA3, CYP2C8, ADSS1, FGA, SLC26A1, HABP2, ACY1, ACADVL, SLC27A2, MTND4P20, ASGR2, SLC38A3, UGT2B4, SERPIND1, PGM1, CMBL, PROC,
FGB, AGXT2, SERPINA1, SERPINC1, AKR1C4, SEC16B, SLC39A14, F7, ABCG8, CYP2A6, CYP2E1, HGD, FXYD1, KNG1, PLGLB2, RP5-966M1.6, SEMA6C, PC, EHHADH, C4A, PCK2, CYP2C9, GPT, TFR2, CYP2J2
